Gene group: F-box and WD repeat domain containing (FBXW)
Species: Homo sapiens
Database: HGNC gene groups
Identifier: HGNC group 559
Parent terms: subgroup of F-boxes (FBX)

Members (11):
FBXW10, FBXW12, FBXW2, FBXW8, FBXW5, FBXW10B, FBXW11, FBXW4, BTRC, FBXW7, FBXW9
